normal growth on JM216
Schizosaccharomyces pombe, PomBase single-locus phenotype annotations

A phenotype in which vegetative cell population growth is normal (i.e. indistinguishable from wild type) in a medium containing JM216 (also called satraplatin).

Identifier: FYPO:0004404
Synonyms: normal cell population growth in presence of JM216; normal cell population growth on JM216; normal cell population growth on satraplatin; normal vegetative cell population growth on JM216
Parent terms: is a normal vegetative cell population growth

Genes whose perturbation gives this phenotype (10):
- rad1 (checkpoint clamp complex protein Rad1): rad19-M9 (unknown, Not assayed or wild type, cell growth assay) PMID:9658208
- rad13 (DNA repair nuclease Rad13): rad13-A (unknown, Not assayed or wild type, cell growth assay) PMID:9658208
- rad15 (transcription factor TFIIH complex subunit Rad15): rad15-P (amino_acid_mutation, Not assayed or wild type, cell growth assay) PMID:9658208
- rad16 (DNA repair endonuclease XPF): rad10-198 (nucleotide_mutation, Not assayed or wild type, cell growth assay) PMID:9658208
- rad21 (mitotic cohesin complex non-SMC subunit Rad21): rad21-45 (amino_acid_mutation, Not assayed or wild type, cell growth assay) PMID:9658208
- rad52 (DNA recombination mediator Rad52 (previously Rad22)): rad22-67 (unknown, Not assayed or wild type, cell growth assay) PMID:9658208
- rhp6 (ubiquitin-conjugating enzyme E2 2): rad6-165 (unknown, Not assayed or wild type, cell growth assay) PMID:9658208
- rqh1 (RecQ type DNA helicase Rqh1): rad12-502 (amino_acid_mutation, Not assayed or wild type, cell growth assay) PMID:9658208
- smc6 (Smc5-6 complex SMC P-loop ATPase subunit Smc6): rad18-X (unknown, Not assayed or wild type, cell growth assay) PMID:9658208
- ssb1 (DNA replication factor A subunit Ssb1): rad11- (unknown, Not assayed or wild type, cell growth assay) PMID:9658208
